GO term: positive regulation of cardiac muscle cell proliferation
Species: Danio rerio
Database: Gene Ontology annotations
Description: Any process that activates or increases the frequency, rate or extent of cardiac muscle cell proliferation.
Identifier: GO:0060045
Parent terms: is a positive regulation of cell population proliferation; is a positive regulation of cardiac muscle tissue growth; is a regulation of cardiac muscle cell proliferation
Regulates: positively regulates cardiac muscle cell proliferation
Aspect: biological process
Evidence codes: IMP mutant phenotype

Genes annotated directly (2):
- cpt1b (carnitine palmitoyltransferase 1B (muscle)): acts upstream of or within, IMP PMID:39590187
- hdac1 (histone deacetylase 1): acts upstream of or within, IMP PMID:34723970
